RNA-binding protein and cell line: PABPN1 HepG2
Species: Homo sapiens
Database: ENCODE eCLIP, as collected in the RBP Gene Set Collection v1.0
Content: genes whose RNA carries reproducible eCLIP peaks of the protein in the named cell line

Bound RNAs (1038):
ZBED6, CIZ1, FBRSL1, ZFTA, CHKB-CPT1B, NASP, ANKZF1, CLASRP, GALK1, CDC37, ARPC2, MMS19, CIAO3, CHD4, NPIPA9, ATP6V0A1, TNRC6A, NINL, CAPZB, DECR2, TTC21B, PTK7, MPC1, CENPX, SMG5,
IGSF1, WDR46, ILF3, NR1H3, ZNHIT1, FASTK, CSF3R, AMDHD1, HMGXB3, HDAC6, OXA1L, DDX6, SLC12A7, ZIM2, NLGN2, APEH, NT5DC2, DELE1, HMGCS1, NXF1, PTOV1, F11, SUPT6H, SF3A2, TUFM,
LAMB2, FLOT1, KIF5C-AS1, STARD10, STAG3L5P-PVRIG2P-PILRB, DGKD, SLC16A3, TRPC4AP, LINC03037, GPS2, HDAC5, DNAJC11, QTRT1, ZNF217, UCKL1, ALOXE3P1, AGXT, BTAF1, AAMP, LPCAT1, POLRMT, NUP85, DPP9, EIF6, CCAR1,
CDK18, LRRC75B, RANGAP1, ELP1, DNM2, TMEM181, ABCD4, SECISBP2, RANBP3, STK11, RBM14, SUPT5H, KDELR2, USF2, APOC4-APOC2, PYGO2, DAZAP1, CHD2, HSF4, SRSF11, ARFRP1, TAF15, TMEM63A, TYK2, FBXO31,
MAT2A, NEK3, DNAJC4, MTCH1, F7, CS, PWWP3A, FADS2, COG4, NT5C, DDX3X, FGL1, ATAD3B, ANPEP, SENP3-EIF4A1, ALDH18A1, MYOM3, PACSIN3, NDUFV1, NPC1L1, LTBP3, TRPV1, UBR4, SBF1, ACTR5,
TGFBI, AKAP1, PHAF1, PTBP1, GTF3C1, SRSF4, TRAF4, FAM193B, GRB7, ENO2, EML4, CORO7-PAM16, GIGYF1, R3HDM2, ATP13A1, PNPLA6, SNRNP200, KIF1C, EIF2B4, CLIC1, ZNF276, AP3D1, VEGFA, RNF215, ZNF692,
CENPT, NSUN5P2, EIF3G, STAT2, TKFC, RUSF1, PCID2, EVL, TCF7L2, AFDN, CPT1A, PTPRH, NOL6, CPT1B, TUT1, SSBP4, WASH9P, ATG16L2, EFTUD2, MROH1, SGSM2, SF3B2, FLNB, WDR83OS, RBM39,
QARS1, KDM5D, AAAS, MIR4721, SUN1, ENTR1, RPL13, ADH5, TMEM50B, PLXNA3, CARD10, SNRPA, TCF25, ARIH2, SLC22A23, EIF3B, ZC3H11A, RAB12, CCNB1IP1, VPS54, MAP3K11, INTS10, NPLOC4, TELO2, BAP1,
TIAL1, SFI1, NPEPL1, MAP4K2, VEGFB, PAH, GCKR, BCL6, JMJD7-PLA2G4B, XYLB, ZFP90, INTS1, RASSF4, CSAD, MLXIPL, SLC39A5, THOC6, CNDP2, AKR1A1, SF3B1, SLC5A9, IL17RE, KIF12, ISYNA1, FAM209A,
ARFGAP1, NRBP2, DDX56, LARP4B, HNRNPA3, ITIH3, EEIG1, MAST2, SYNJ2, MAP4K4, ERBB2, LZTR1, HGS, YY1-DT, PABPN1, PPP1R35, RECQL4, TRIP12, JMJD8, DHX38, THOC5, HNF4A, DOT1L, MSH5-SAPCD1, ZNF76,
DLEU1, MTA1, CDHR2, WDR6, ARHGAP45, CPNE1, BSCL2, SRPK1, C10orf95-AS1, TONSL, PCYT2, CRELD1, PDAP1, MCL1, CC2D1A, PLEKHH1, ERGIC3, LIG1, SNAI3-AS1, MVD, RETSAT, DIP2A, LLGL2, PSME2, NADSYN1,
CHKA, GNL1, PHF1, COASY, BAX, MXD3, ABHD14A-ACY1, TTLL3, MIR7703, SMTN, ZFYVE27, NOP53, FBXW5, EHBP1L1, NOP2, UNC13D, LPIN3, MCRIP1, SLC38A3, MSH5, SRSF5, GSDMB, RCN1, TMEM74B, GPR108,
TRIM28, DDX51, SSUH2, USF1, SKIC2, UBA1, GDPD5, MOV10, WTAP, CSNK1E, ABCC2, LAMTOR4, COL7A1, DAP, NUP210, WDR74, DVL3, PRRC2A, UBE2G2, TEAD4, TMEM150A, PIDD1, COL9A3, EMD, SH2B1,
CELSR3, DUSP9, ATP5F1D, MIR939, GGT7, SLC12A4, TRMT1, PPIL2, MICAL1, MRRF, TBC1D17, HSPG2, NARF, AUP1, XPO1, EXOC3L4, MCM7, AKAP17A, PRDX2, NPHP3-ACAD11, TSC2, DNAJC2, IVNS1ABP, JAK3, STX10,
ARRB2, FAM50A, MATR3, TFR2, NEU4, ARHGEF16, DDX39B, RHOF, CCNL1, MINK1, EIF4G1, ANGPTL8, ALDH4A1, PSMC5, APOC2, GPI, MRPS27, CYP2W1, ARL6IP4, TAF1C, REXO1, NFIA, CHKB, PNPLA2, CORO7,
DHX16, NIT2, CTSA, BDH1, HSPD1, STXBP2, NBEAL2, MST1L, SCRIB, OBSL1, RIC8B, PDLIM7, AKAP8L, TNPO2, GMPPA, NT5C3B, MRPS5, DPH1, SH3GLB2, PILRB, TRAP1, SLC29A4, DHCR24, TMEM259, TBCK,
SMPD4, ZBTB48, RNF123, HS1BP3, MIB2, PPP6R1, DNAJC10, CFI, FBXO17, CEP95, DAGLB, RTEL1-TNFRSF6B, ATF7IP2, BCS1L, TCIRG1, DENND4B, DANCR, CLUH, RTKN, OGA, MAPK8IP3, MTND2P28, TTLL4, SMURF1, NOP56,
PHKA2, PFN1, ARAF, GDI1, CNOT1, ZNF444, PSMD3, HNRNPM, REC8, DCDC2, CCNL2, ADAP1, AKT2, SRRT, RAB3D, MYBBP1A, ASL, PMPCA, TMEM205, MAP2K7, ABCA2, RAC3, FARSB, CTTN, DUS1L,
COL2A1, KIFC2, GREB1, NUMA1, PTTG1IP, SARS2, STX16-NPEPL1, PSME1, NAP1L4, TJAP1, LUC7L, CYTH2, SOAT2, GABPB1-AS1, CPSF1, CEP131, LY6G5B, HSDL1, SF1, MEGF6, ZMYM3, TPCN1, DCTN1, GAK, SURF1,
NFRKB, PCED1A, GRAMD1A, FKBP10, GTF3C5, ECHDC2, MYO15B, SLC4A2, LMBR1L, TMEM161A, HSF1, ABHD14B, PAN2, TNFRSF12A, PCGF3, ZFAND2B, FUS, LIME1, INTS11, SAFB2, CLK3, MHENCR, NFE2L1, HDAC1, PIN1,
ASGR1, PLEKHJ1, DEF8, GOLGA2P5, WDR45, PLXNA1, TMUB2, GRK2, GGT1, LTB4R, GET4, DBN1, ALDH1L1, R3HDM4, SULT1A1, PKD1, ARHGAP4, FDPS, P2RY11, CFLAR, NEDD4L, GARS1-DT, ATXN2L, PUF60, PRPF39,
PNCK, NKTR, SLC25A25-AS1, SEMA3B, CIRBP, FER1L4, TTC38, NISCH, RNF31, ABCB6, MRPL38, SMG9, TSPAN4, VPS13A, UNC119, SRRM2, ACAD11, MSANTD2, OXER1, MCM3AP, INSR, HDAC10, DMTN, CARM1, PDXDC1,
GOLGA3, WDR13, TAOK2, PIEZO1, FMNL2, TMC6, USP7, PYGL, TRAF2, KLC4, SNRNP70, FOXK2, GOLGA2, RAB11FIP3, TUBB4B, AGAP3, HP1BP3, PRPF6, COPG1, TUBGCP2, CAPN1, VARS1, IPO4, HIRA, AP1G2,
PFKL, PIF1, SPG7, ACSS2, PKD1P5, ADPGK, RHBG, CCNI, SLC38A5, LPAR6, DHFR, PLCG1, MAN2C1, CTSH, PPP6R3, CABIN1, DDX41, TCF3, PGGHG, GGA1, RAB17, FNBP4, P3H1, CD99, AMT,
KAT2A, OSGEP, ACLY, STAP2, METTL17, AMDHD2, HDLBP, NPAS2, WDR5, MIR210, APMAP, HOOK2, PLCB3, BCL2L2-PABPN1, MTUS1, ACBD4, CARS2, PSME3IP1, MTCO1P12, ZC3H18, DUS2, SLC2A4RG, VARS2, SMARCD2, GGA2,
NKD1, INPP5D, DYNC1LI2, SREBF1, WASH8P, FREM1, TPM2, ARGLU1, KLHL17, NCAPH2, PILRA, LENG8, DAPK3, NSMF, HMG20B, ANO9, DVL1, RRP1, TMEM63B, PRICKLE4, INTS4, ABCC6, GPBP1L1, SPPL2B, ARHGEF1,
PICK1, SFSWAP, ZNF316, PPP6R2, PCMTD2, NEURL4, UTP6, SIN3B, WDR27, COPA, MICALL2, DOCK6, GFUS, EGFL8, ENSA, ENTPD5, SLC43A1, CNOT9, TRIP10, MAGED2, ABCG5, PEG3, COL27A1, SMG1, ARPC4-TTLL3,
VPS9D1, SHC1, HARS1, NOSIP, PPT2-EGFL8, GPS1, LCAT, PRKRIP1, PFKFB4, FGFR3, STX16, SF3A3, MARK4, MORF4L2, RHOT2, RNF40, YBX3, HGFAC, PHRF1, NRBP1, THRAP3, YJEFN3, SEC31A, ANKS3, XAB2,
OGFR, CCDC162P, SHMT2, DHRS2, TPM1, PHF10, RSKR, AFMID, TTC17, ATN1, SLC67A1, RBM10, NIT1, HNRNPH1, RBM6, RRBP1, MST1, ARID3A, NOC2L, MCF2L, UNK, FAR2P1, SPTAN1, CEPT1, LONP1,
ASPSCR1, LSS, BAG6, CYC1, AGPAT1, AGER, STRN4, ACAD10, IFT172, RTEL1, MTSS2, ACADS, SELENOO, DMAP1, KIFC3, LRCH4, TUBGCP6, CTBP1, FANCA, HNRNPH3, PNPLA3, DLST, NDRG2, HEXD, STAT6,
CUL7, CLDND2, COL9A2, ACAP3, FTCD, TOMM6, MATCAP1, AMBP, EPS8L2, CLCN7, GRIPAP1, NECAB3, HNRNPL, ENTPD6, RASSF1, RXRB, CDK16, SPIRE2, EXOSC10, MED24, PIM3, HPD, SEC61A1, UQCRC1, VIL1,
OPLAH, GAA, RER1, TNFRSF14, ACADVL, ACIN1, C20orf204, MORC2, PEBP1, KDM6B, NRDC, SAFB, CEP250, EEF1D, CERS5, COQ8A, PABPC1L, RTF2, SERGEF, DCAF8, DDX42, LINC01089, EHMT2, CSNK1G2, SLC6A8,
CTDSP1, CFB, RBM26, ARHGEF10L, ARAP1, PAN3, CHD1L, SORBS3, DOCK5, PPP2R3B, CAPN12, PHYKPL, ST6GALNAC6, SDR39U1, GANAB, LRSAM1, PRPF19, PSMD13, SLC26A6, PRAG1, PYCR1, AMPD2, PLXNB1, APOL1, KANSL3,
EXOC7, PDXDC2P-NPIPB14P, STIP1, KHK, STARD3, SYMPK, ARHGEF25, SETD5, IL17RC, ANAPC7, ANKRD13D, DYNC2I1, INO80E, RCN3, VCP, CAPZA1, RABL6, PNKP, PLA2G4B, TMEM222, NAA10, SEMA4G, MTG1, TNS2, MIR210HG,
NONO, PPP1R37, PTPRS, MYO18A, RABGGTA, RBM5, GATD1, RFNG, SLC35H1, KLF6, SAPCD1, RSRP1, MYO19, RBM14-RBM4, FASN, TRIM25, MAPK12, SRSF6, GPC3, COL6A1, VWCE, RNF216, TPT1-AS1, SLC26A11, SQSTM1,
EWSR1, METTL26, HECTD1, MYL6B, AKT1, DLG5, MGRN1, ATP6V1G2-DDX39B, HGD, VAV2, CCT7, MARCHF7, IQGAP3, VPS28, PDHA1, IRF3, SRSF10, DMPK, RAD23A, ZKSCAN1, SPATA20, ITGA2, MAVS, SRSF2, GOLGA8B,
PELP1, ACY1, ZNF335, E2F1, FARP1, PGPEP1, COL16A1, GABRE, PPP5C, PPAN-P2RY11, PROC, CCDC93, MUS81, SNHG19, PARP10, EDC4, ELMO3, ENC1, RARRES2, ATP5F1B, PDXK, SDF4, SHC2, SLC25A39, RNASET2,
GNAS, SYTL1, CSNK1D, CHRD, RNF149, PPP1R12C, RPL41, CCDC14, EPB41L2, TPD52L2, ERF, ZNF512B, GBA2, B4GALNT4, U2AF2, ETV4, GOLGA8A, GCN1, DDIT4, SLC17A9, EIF4A1, AHCY, TMPRSS9, APOL2, MIA2,
NHERF2, MARCHF6, STOML2, MAMDC4, TMCC1, SMYD5, GLYCTK, ARLN, COL18A1, LEMD2, TBC1D8, NOXA1, MRPL52, SNF8, PHKG2, ACSF2, ABCA7, SPHK1, CDK5RAP3, PPWD1, IL17RB, SEMA6C, CSK, GPR35, PCBP4,
FBH1, RGL2, CCS, IDH3B, TBCD, HNRNPUL2-BSCL2, MRPL28, CLK2, WDR59, NPIPB14P, OVCA2, CAPN15, DNPEP, SOX12, MAZ, DHX34, SAT1, DCAF11, ACAA1, COPS6, RBBP6, HAUS5, SLC39A7, IER3, FAM219B,
TRO, TUBB1, RBCK1, AK2, VPS16, TRIM8, SLC7A5, DDX39A, INF2, DYNC1H1, CEP164, INPPL1, BRD1, LAMA5, CPSF7, MTA2, MST1P2, CAD, WSB1, OGT, LRP1, GNB2, TMEM94, MIR6793, SHROOM1,
SPAG4, SLC25A28, SLC22A31, GSDMD, FASTKD4, TPP2, PIK3CD, TWNK, TXNRD2, SLC13A5, HSD17B4, NELFCD, SEMA4C
